Organism: Caenorhabditis elegans
Source: Alliance of Genome Resources curated wild-type expression

Genes expressed here (5):
- B0034.1 (Glycine rich superfamily member): (Nematoda Life Stage, in situ reporter) PMID:11997343
- nhr-57 (Nuclear hormone receptor family member nhr-57): (Nematoda Life Stage, in situ reporter) PMID:31126994
- perm-5 (PERMeable eggshell): (Nematoda Life Stage, in situ reporter) PMID:11997343
- R12E2.7 (uncharacterized protein): (Nematoda Life Stage, in situ reporter) PMID:11997343
- W05B10.4 (Ras-associating domain-containing protein): (Nematoda Life Stage, in situ reporter) PMID:11997343

Structure: P5.ppal
Left daughter cell of P5.ppa, fuses into hermaphrodite vulC syncytium.
Identifier: WBbt:0004479
Parent terms: is a vulval syncytia precursor
Child terms with annotated genes: P5.ppal nucleus (1)
